Organism: Homo sapiens
Source: ChEA3 tissue library, colon
Content: genes co-expressed with the factor in samples of this tissue

Co-expressed genes (300):
SEMA6C, ZNF570, KCNAB3, RADIL, UNC79, LDB3, RP1-313L4.4, FAM131A, LIMS3, KCTD7, DAAM1, RP11-174O3.3, KANSL1L, NIPSNAP3B, ADHFE1, ZNF728, SYN3, RP11-567B20.1, PROCA1, UBE2V1P12, RPS27P5, KRTAP19-6, ZNF528, USP9YP36, CCDC163,
USP9YP12, SHF, RP11-598G2.1, CORO6, RP11-1058G23.1, RP11-23A22.1, RP11-617O8.1, KCNE4, RP11-1396O13.14, RP1-298M8.1, MTND2P25, KRTAP22-1, RPP40P1, RP11-463J7.1, RP11-483E23.9, RP11-758B24.1, ELOCP9, FCF1P9, RP11-439I14.3, RP11-61K20.1, RP11-404K5.3, FAAP24, OR5H5P, GRAMD4P4, LURAP1,
RP11-105L10.1, RP11-51L5.7, AF254982.2, RP11-463J7.3, OR4N4, RP11-266I3.7, AC011233.2, RP11-144A16.5, STAG3L1, RP11-529A4.10, RP11-435I10.6, RP11-157F24.1, RP11-810F22.1, AC006390.4, OR4A48P, RP11-107P7.2, CTA-415G2.2, RP11-561G1.3, RP11-481K16.2, RP11-598D12.5, MTHFD2P2, RP11-118G23.4, AC009161.1, AC087499.8, RP11-1O2.2,
RP11-586K12.5, RP1-73A14.2, RP11-478L17.1, RP11-475F14.1, RP1-81D8.6, RP11-693N9.1, RP11-373F14.1, CTD-2537L20.1, GS1-69O6.1, FAM90A21P, TRMT112P5, GU182343.7, RP11-536P16.8, RP11-598F17.2, RP3-380C13.2, RPL37P21, RP3-433G13.1, GS1-115M3.4, RP13-177J6.1, RP13-177J6.2, RP11-195F19.5, TAAR7P, RP3-377O6.2, RP1-142O9.2, CTD-2197M16.1,
AB019438.66, AC004866.1, AC005042.1, AC005176.1, AC005176.3, AC006133.3, AC006499.9, AC007274.5, AC007322.5, AC008622.1, AC008641.1, AC009121.1, AC010154.2, AC010518.3, AC011380.1, AC012363.1, AC015818.6, AC016734.1, AC018902.1, AC022210.1, AC023274.4, AC026449.1, AC055866.1, AC063956.1, AC063956.2,
AC069157.1, AC069499.1, AC073130.2, AC097463.2, AC098784.1, AC104581.1, AC105009.1, AC137675.1, AF196972.10, AL049872.1, AL135842.1, AL138751.1, AL158839.1, AL162426.1, AL356135.1, AP000350.8, AP001888.1, BTG4P1, CDY12P, CDY13P, CDY15P, CDY8P, CH17-184J24.2, CH17-184J24.3, CH17-184J24.4,
CH17-184J24.5, CH17-220P3.1, CH17-220P3.2, CH17-220P3.3, CH17-223I5.7, CR759815.1, CR847794.1, CT476828.1, CT476828.10, CT476828.12, CT476828.13, CT476828.14, CT476828.15, CT476828.16, CT476828.17, CT476828.18, CT476828.19, CT476828.2, CT476828.23, CT476828.24, CT476828.25, CT476828.3, CT476828.4, CT476828.6, CT476828.7,
CT476828.8, CT476828.9, CTA-125H2.3, CTD-2057D4.2, CTD-2151L9.2, CTD-2194M22.1, CTD-2526L21.2, CTD-3093M3.1, CYP3A137P, CYP3A54P, DEFB105B, DEFB113, DNAJC19P2, FAM90A22, GNG5P1, GPM6BP1, GPM6BP2, GPM6BP3, GU182338.2, GU182339.6, GU182343.5, GU182351.11, GU182354.3, GU182358.3, HLA-DQB3,
HLA-N, HPRT1P3, HSFY7P, HSFY8P, IGHD1-1, IGHD1-14, IGHD1-20, IGHD1-26, IGHD1-7, IGHD1OR15-1A, IGHD1OR15-1B, IGHD2-21, IGHD2OR15-2A, IGHD2OR15-2B, IGHD3OR15-3A, IGHD3OR15-3B, IGHD4-11, IGHD4-17, IGHD4-23, IGHD4-4, IGHD4OR15-4A, IGHD4OR15-4B, IGHD5-12, IGHD5-18, IGHD5-24,
IGHD5-5, IGHD5OR15-5A, IGHD5OR15-5B, IGHD6-13, IGHD6-19, IGHD6-25, IGHD6-6, IGHD7-27, IGHV1OR16-2, IGHVII-1-1, IGHVII-15-1, IGHVII-46-1, IGHVII-49-1, IGHVII-62-1, IGHVII-67-1, IGHVIII-22-2, IGHVIII-25-1, IGHVIII-26-1, IGHVIII-5-2, IGHVIII-67-2, IGHVIII-67-3, IGKV3-34, IGKV3D-34, IGLV3-31, KRT18P53,
KRTAP19-10P, KRTAP19-11P, KRTAP19-9P, KRTAP9-10P, MTCO1P44, MTCO3P46, MTND1P1, MTND2P3, MTND4LP25, NMTRS-TGA3-1, OR4X7P, OR8I4P, PNPLA4P1, PRAMEF28P, PRELID3BP2, RBBP4P6, REXO1L10P, REXO1L11P, RP1-197O17.3, RP1-66C13.1, RP1-66C13.2, RP11-1118M6.2, RP11-1236K1.11, RP11-139F9.1, RP11-144A16.4,
RP11-145M9.2, RP11-147B8.3, RP11-157B13.1, RP11-157B13.10, RP11-157B13.14, RP11-22K10.1, RP11-23E10.5, RP11-248E9.4, RP11-27G13.5, RP11-295P22.3, RP11-296L20.1, RP11-309H21.4, RP11-31A23.1, RP11-324E6.8, RP11-32B5.4, RP11-331O9.2, RP11-344N17.2, RP11-366N18.5, RP11-373F14.2, RP11-390C19.1, RP11-395E19.5, RP11-408E5.8, RP11-432M8.4, RP11-443C10.3, RP11-450H5.4

Transcription factor: SOX13 (SRY-box transcription factor 13)
